Organism: Saccharomyces cerevisiae
Source: TFLink, small- and large-scale evidence

Targets (116):
- AGE1 (GTPase-activating protein AGE1)
- AHP1 (thioredoxin peroxidase AHP1)
- AIM20 (Aim20p)
- AIM26 (Aim26p)
- ALD3 (aldehyde dehydrogenase (NAD(+)) ALD3)
- ALD4 (aldehyde dehydrogenase (NADP(+)) ALD4)
- ALD5 (aldehyde dehydrogenase (NAD(P)(+)) ALD5)
- ALD6 (aldehyde dehydrogenase (NADP(+)) ALD6)
- API2 (Api2p)
- ATP1 (F1F0 ATP synthase subunit alpha)
- AVT1 (Avt1p)
- BDH2 (putative dehydrogenase BDH2)
- BNA2 (dioxygenase BNA2)
- BTN2 (Btn2p)
- BUD31 (U2 snRNP complex subunit BUD31)
- BUR6 (negative cofactor 2 transcription regulator complex subunit BUR6)
- CHA1 (L-serine/L-threonine ammonia-lyase CHA1)
- CIT1 (citrate (Si)-synthase CIT1)
- COS12 (Cos12p)
- CTT1 (catalase T)
- CUR1 (Cur1p)
- CYC7 (cytochrome c isoform 2)
- DCS1 (5'-(N(7)-methyl 5'-triphosphoguanosine)-(mRNA) diphosphatase)
- DIA3 (putative acid phosphatase DIA3)
- ENA1 (Na(+)/Li(+)-exporting P-type ATPase ENA1)
- ERR1 (phosphopyruvate hydratase ERR1)
- ERR2 (phosphopyruvate hydratase ERR2)
- ERR3 (phosphopyruvate hydratase ERR3)
- FIT1 (Fit1p)
- FLC1 (flavin adenine dinucleotide transporter)
- FMP48 (protein kinase FMP48)
- GAC1 (protein phosphatase regulator GAC1)
- GCY1 (glycerol 2-dehydrogenase (NADP(+)) GCY1)
- GEP3 (Gep3p)
- GLG1 (glycogenin glucosyltransferase GLG1)
- GLK1 (glucokinase)
- GND2 (phosphogluconate dehydrogenase (decarboxylating) GND2)
- GPD1 (glycerol-3-phosphate dehydrogenase (NAD(+)) GPD1)
- GPM2 (phosphoglycerate mutase family protein GPM2)
- GPP1 (glycerol-1-phosphatase GPP1)
- GPP2 (glycerol-1-phosphatase GPP2)
- GRE1 (Gre1p)
- GRE2 (methylglyoxal reductase (NADPH-dependent) GRE2)
- GSY1 (glycogen (starch) synthase GSY1)
- HAA1 (Haa1p)
- HIT1 (Hit1p)
- HOR7 (Hor7p)
- HSP12 (lipid-binding protein HSP12)
- HSP26 (chaperone protein HSP26)
- HXT1 (hexose transporter HXT1)
- ICL1 (isocitrate lyase 1)
- ISF1 (Isf1p)
- LEU2 (3-isopropylmalate dehydrogenase)
- MDJ1 (Mdj1p)
- MPC3 (mitochondrial pyruvate carrier)
- NCE102 (Nce102p)
- NCE103 (carbonate dehydratase NCE103)
- NOT5 (CCR4-NOT core subunit NOT5)
- NQM1 (sedoheptulose-7-phosphate:D-glyceraldehyde-3-phosphate transaldolase NQM1)
- PAI3 (Pai3p)
- PDS5 (sister chromatid cohesion factor PDS5)
- PGK1 (phosphoglycerate kinase)
- PHM7 (Phm7p)
- PHO84 (phosphate transporter PHO84)
- PHR1 (deoxyribodipyrimidine photo-lyase PHR1)
- PIC2 (Cu/Pi carrier)
- PIL1 (lipid-binding protein PIL1)
- PMD1 (Pmd1p)
- PNC1 (nicotinamidase)
- PNS1 (Pns1p)
- PUB1 (Pub1p)
- PUT4 (proline permease PUT4)
- PYC1 (pyruvate carboxylase 1)
- PYK2 (pyruvate kinase PYK2)
- REC8 (Rec8p)
- RPL26A (60S ribosomal protein uL24 RPL26A)
- RTC3 (Rtc3p)
- RTN2 (Rtn2p)
- SED1 (Sed1p)
- SFK1 (Sfk1p)
- SGO1 (Sgo1p)
- SGS1 (ATP-dependent DNA helicase SGS1)
- SIP18 (Sip18p)
- SIP4 (Sip4p)
- SNA2 (Sna2p)
- SPG4 (Spg4p)
- SPI1 (Spi1p)
- SPS100 (Sps100p)
- SSA1 (Hsp70 family ATPase SSA1)
- STL1 (glucose-inactivated glycerol proton symporter STL1)
- SVP26 (Svp26p)
- TCM62 (Tcm62p)
- TDH1 (glyceraldehyde-3-phosphate dehydrogenase (phosphorylating) TDH1)
- THI4 (thiamine thiazole synthase)
- THO1 (Tho1p)
- TIM10 (protein transporter TIM10)
- TKL2 (transketolase TKL2)
- TMA17 (Tma17p)
- TPO4 (Tpo4p)
- TPS1 (alpha,alpha-trehalose-phosphate synthase (UDP-forming) TPS1)
- TPS2 (trehalose-phosphatase TPS2)
- TSL1 (trehalose 6-phosphate synthase/phosphatase complex subunit)
- TY1A-A
- TY1A-ML1
- TY1A-OR
- TY1B-ML1
- TY1B-OR
- TY4A-J
- UGA1 (4-aminobutyrate transaminase)
- UGP1 (UTP glucose-1-phosphate uridylyltransferase)
- URA10 (orotate phosphoribosyltransferase URA10)
- URA3 (orotidine-5'-phosphate decarboxylase)
- URA4 (dihydroorotase)
- XKS1 (xylulokinase)
- YCT1 (Yct1p)
- YGP1 (Ygp1p)

Transcription factor: HOT1 (Hot1p)
